Curated Gene Ontology annotations of one organism
Evidence codes: ISS sequence or structural similarity

mitochondrial inner membrane (cellular component, GO:0005743)
- MT-CYB (Cytochrome b): located in, ISS

Organism: Raphus cucullatus
